GO term: negative regulation of glycogen catabolic process
Species: Macaca mulatta
Database: Gene Ontology annotations
Description: Any process that stops, prevents, or reduces the frequency, rate or extent of the chemical reactions and pathways resulting in the breakdown of glycogen.
Identifier: GO:0045818
Synonyms: down regulation of glycogen catabolic process; down-regulation of glycogen catabolic process; downregulation of glycogen catabolic process; negative regulation of glycogen breakdown; negative regulation of glycogen catabolism; negative regulation of glycogen degradation
Parent terms: is a regulation of glycogen catabolic process; is a negative regulation of catabolic process; is a negative regulation of glycogen metabolic process
Regulates: negatively regulates glycogen catabolic process
Aspect: biological process
Evidence codes: IEA electronic annotation

Genes annotated directly (2):
- INS (insulin): involved in, IEA
- PPP1R3B (protein phosphatase 1 regulatory subunit 3B): involved in, IEA
